Phenotype: resistance to chemicals: increased (canthin-6-one)
Species: Saccharomyces cerevisiae S288C
Database: Saccharomyces Genome Database phenotype annotations
Parent terms: is a resistance to chemicals: increased

Genes whose perturbation gives this phenotype (2):
- FLR1 (Flr1p): overexpression, classical genetics PMID:23912082
- YAP1 (DNA-binding transcription factor YAP1): overexpression, classical genetics PMID:23912082
